Organism: Homo sapiens
Source: Harmonizome dataset MiRTarBase microRNA Targets
Set type: microRNA
Association: target gene-microRNA associations from low-throughput or high-throughput microRNA targeting studies
Measurement: association by data aggregation

Genes (8):
- CDK2 (cyclin dependent kinase 2)
- TTK (TTK protein kinase)
- IGF1R (insulin like growth factor 1 receptor)
- SRSF11 (serine and arginine rich splicing factor 11)
- SLC16A1 (solute carrier family 16 member 1)
- ACVR1C (activin A receptor type 1C)
- PIK3R1 (phosphoinositide-3-kinase regulatory subunit 1)
- AGO2 (argonaute RISC catalytic component 2)

Gene set: hsa-miR-376a-3p
Link: http://mirtarbase.mbc.nctu.edu.tw/php/detail.php?mirtid=MIRT005776
